# regulation of ARF protein signal transduction

Organism: Canis lupus familiaris
Source: Gene Ontology annotations
Aspect: biological process
Evidence codes: IBA biological aspect of ancestor; IEA electronic annotation

Any process that modulates the frequency, rate or extent of ARF protein signal transduction.

Genes annotated directly (2):
- GIT1 (GIT ArfGAP 1): involved in, IEA; IBA
- GIT2 (GIT ArfGAP 2): involved in, IEA; IBA

Genes annotated directly: involved in, IEA (17):
- PSD2 (pleckstrin and Sec7 domain containing 2)
- PSD4 (pleckstrin and Sec7 domain containing 4)
- PSD3 (pleckstrin and Sec7 domain containing 3)
- IQSEC1 (IQ motif and Sec7 domain ArfGEF 1)
- ARFGEF1 (ADP ribosylation factor guanine nucleotide exchange factor 1)
- CYTH2 (cytohesin 2)
- ARFGEF2 (ADP ribosylation factor guanine nucleotide exchange factor 2)
- FBXO8 (F-box protein 8)
- CYTH1 (cytohesin 1)
- GBF1 (golgi brefeldin A resistant guanine nucleotide exchange factor 1)
- CYTH4 (cytohesin 4)
- ARFGEF3 (ARFGEF family member 3)
- IQSEC2 (IQ motif and Sec7 domain ArfGEF 2)
- CYTH3 (cytohesin 3)
- ARFGAP1 (ADP ribosylation factor GTPase activating protein 1)
- PSD (pleckstrin and Sec7 domain containing)
- IQSEC3 (IQ motif and Sec7 domain ArfGEF 3)

Identifier: GO:0032012
Parent terms: is a regulation of small GTPase mediated signal transduction
Regulates: regulates ARF protein signal transduction
